Organism: Mus musculus
Source: Mouse Genome Informatics, Mammalian Phenotype annotations of single-gene genotypes

Genes whose perturbation gives this phenotype (3):
- Guca2b (guanylate cyclase activator 2b): Guca2b<tm1Lorz>/Guca2b<tm1Lorz> PMID:14561709
- Npr1 (natriuretic peptide receptor 1): Npr1<tm1Mae>/Npr1<tm1Mae> PMID:9405681; Npr1<tm1Gar>/Npr1<tm1Gar> PMID:7477288; Npr1<tm1Gar>/Npr1<+> PMID:7477288
- Prkg1 (protein kinase, cGMP-dependent, type I): Prkg1<tm1Meme>/Prkg1<tm1Meme> PMID:18448676

Phenotype: salt-resistant hypertension
sustained high blood pressure that is maintained regardless of the amount of salt consumed in the diet
Identifier: MP:0004216
Parent terms: is a hypertension
